Organism: Homo sapiens
Source: Harmonizome dataset GeneSigDB Published Gene Signatures
Set type: PubMedID
Association: gene-PubMedID associations by PubMedID of publication reporting gene signature
Measurement: association by data aggregation

Genes (126):
- ABCA8 (ATP binding cassette subfamily A member 8)
- ACKR1 (atypical chemokine receptor 1 (Duffy blood group))
- ADGRG1 (adhesion G protein-coupled receptor G1)
- ALDH1A1 (aldehyde dehydrogenase 1 family member A1)
- ASPM (assembly factor for spindle microtubules)
- BTD (biotinidase)
- BTG2 (BTG anti-proliferation factor 2)
- BUB1 (BUB1 mitotic checkpoint serine/threonine kinase)
- BUB1B (BUB1 mitotic checkpoint serine/threonine kinase B)
- BYSL (bystin like)
- C7 (complement C7)
- CCL15 (C-C motif chemokine ligand 15)
- CCNA2 (cyclin A2)
- CCNB1 (cyclin B1)
- CCNB2 (cyclin B2)
- CCT5 (chaperonin containing TCP1 subunit 5)
- CD302 (CD302 molecule)
- CDC20 (cell division cycle 20)
- CDC45 (cell division cycle 45)
- CDCA3 (cell division cycle associated 3)
- CDK1 (cyclin dependent kinase 1)
- CDKN3 (cyclin dependent kinase inhibitor 3)
- CENPA (centromere protein A)
- CENPU (centromere protein U)
- CEP55 (centrosomal protein 55)
- CFAP20 (cilia and flagella associated protein 20)
- CFAP69 (cilia and flagella associated protein 69)
- CIAPIN1 (cytokine induced apoptosis inhibitor 1)
- CIRBP (cold inducible RNA binding protein)
- CKS2 (CDC28 protein kinase regulatory subunit 2)
- CLEC3B (C-type lectin domain family 3 member B)
- CMC2 (C-X9-C motif containing 2)
- COQ9 (coenzyme Q9)
- CREBL2 (cAMP responsive element binding protein like 2)
- CX3CR1 (C-X3-C motif chemokine receptor 1)
- CXCL12 (C-X-C motif chemokine ligand 12)
- CYBRD1 (cytochrome b reductase 1)
- DDX39A (DExD-box helicase 39A)
- DIRAS3 (DIRAS family GTPase 3)
- DIXDC1 (DIX domain containing 1)
- DLGAP5 (DLG associated protein 5)
- DLX2 (distal-less homeobox 2)
- DTL (denticleless E3 ubiquitin protein ligase adapter)
- EIF4EBP1 (eukaryotic translation initiation factor 4E binding protein 1)
- ELOVL5 (ELOVL fatty acid elongase 5)
- EMC8 (ER membrane protein complex subunit 8)
- EPHX2 (epoxide hydrolase 2)
- ERBB4 (erb-b2 receptor tyrosine kinase 4)
- ERO1A (endoplasmic reticulum oxidoreductase 1 alpha)
- EVL (Enah/Vasp-like)
- FXYD1 (FXYD domain containing ion transport regulator 1)
- GAPDH (glyceraldehyde-3-phosphate dehydrogenase)
- GARS1 (glycyl-tRNA synthetase 1)
- GLRX2 (glutaredoxin 2)
- GOLT1B (golgi transport 1B)
- H2AZ1 (H2A.Z variant histone 1)
- HJURP (Holliday junction recognition protein)
- HLF (HLF transcription factor, PAR bZIP family member)
- HMMR (hyaluronan mediated motility receptor)
- HNRNPAB (heterogeneous nuclear ribonucleoprotein A/B)
- IGF1 (insulin like growth factor 1)
- IGFBP6 (insulin like growth factor binding protein 6)
- JPT1 (Jupiter microtubule associated homolog 1)
- KIF13B (kinesin family member 13B)
- KIF14 (kinesin family member 14)
- KIF20A (kinesin family member 20A)
- KIF23 (kinesin family member 23)
- KIF2C (kinesin family member 2C)
- KIF4A (kinesin family member 4A)
- KIFC1 (kinesin family member C1)
- KPNA2 (karyopherin subunit alpha 2)
- LRIG1 (leucine rich repeats and immunoglobulin like domains 1)
- LRP2 (LDL receptor related protein 2)
- MAB21L1 (mab-21 like 1)
- MAD2L1 (mitotic arrest deficient 2 like 1)
- MCM6 (minichromosome maintenance complex component 6)
- MELK (maternal embryonic leucine zipper kinase)
- MKI67 (marker of proliferation Ki-67)
- MSH6 (mutS homolog 6)
- MYBL2 (MYB proto-oncogene like 2)
- NEK2 (NIMA related kinase 2)
- NTRK2 (neurotrophic receptor tyrosine kinase 2)
- NUSAP1 (nucleolar and spindle associated protein 1)
- PCLAF (PCNA clamp associated factor)
- PGK1 (phosphoglycerate kinase 1)
- PLSCR4 (phospholipid scramblase 4)
- PNMA2 (PNMA family member 2)
- PPARG (peroxisome proliferator activated receptor gamma)
- PRC1 (protein regulator of cytokinesis 1)
- PSMD14 (proteasome 26S subunit, non-ATPase 14)
- PTGER3 (prostaglandin E receptor 3)
- PTTG1 (PTTG1 regulator of sister chromatid separation, securin)
- RAB5IF (RAB5 interacting factor)
- RACGAP1 (Rac GTPase activating protein 1)
- RAI2 (retinoic acid induced 2)
- RALA (RAS like proto-oncogene A)
- RRM2 (ribonucleotide reductase regulatory subunit M2)
- RTN1 (reticulon 1)
- SEMA3G (semaphorin 3G)
- SETBP1 (SET binding protein 1)
- SHCBP1 (SHC binding and spindle associated 1)
- SHMT2 (serine hydroxymethyltransferase 2)
- SIK3 (SIK family kinase 3)
- SLC25A12 (solute carrier family 25 member 12)
- SLC7A5 (solute carrier family 7 member 5)
- SPAG5 (sperm associated antigen 5)
- SQLE (squalene epoxidase)
- STARD13 (StAR related lipid transfer domain containing 13)
- STAT5A (signal transducer and activator of transcription 5A)
- STAT5B (signal transducer and activator of transcription 5B)
- SYNE1 (spectrin repeat containing nuclear envelope protein 1)
- TACC3 (transforming acidic coiled-coil containing protein 3)
- THYN1 (thymocyte nuclear protein 1)
- TIMP4 (TIMP metallopeptidase inhibitor 4)
- TMT1A (thiol methyltransferase 1A)
- TNFSF12 (TNF superfamily member 12)
- TNS2 (tensin 2)
- TPX2 (TPX2 microtubule nucleation factor)
- TREM1 (triggering receptor expressed on myeloid cells 1)
- TRIP13 (thyroid hormone receptor interactor 13)
- TROAP (trophinin associated protein)
- TTK (TTK protein kinase)
- TUBB4A (tubulin beta 4A class IVa)
- UBE2C (ubiquitin conjugating enzyme E2 C)
- VILL (villin like)
- ZWINT (ZW10 interacting kinetochore protein)

Gene set: 18684329-TableS13
Study: PMID:18684329
Link: http://genesigdb.org/genesigdb/signaturedetail.jsp?signatureId=18684329-TableS13
